LINC00518
Homo sapiens, miEAA, NPInter mature

microRNAs (2):
hsa-miR-106a-3p, hsa-miR-199a-5p
